regulation of calcium ion import (GO:0090279)
Rattus norvegicus, miEAA, GO Annotations indirect mature

microRNAs (1):
- rno-miR-200a-3p
